Compounds and their targets, Probes & Drugs
Organism: Homo sapiens

PD218558: MAOA (cellular pActivity 4.83); MAOB (cellular pActivity 5.55)
PD179731: MAOA (cellular pActivity 4.83); MAOB (cellular pActivity 7.56)
PD216891: MAOA (cellular pActivity 4.88); MAOB (cellular pActivity 7.17)
SUTEZOLID: MAOA (cellular pActivity 4.89); MAOB (cellular pActivity 6.16)
PD181649: MAOA (cellular pActivity 5.0); MAOB (cellular pActivity 5.94)
PD217908: MAOA (cellular pActivity 5.01); MAOB (cellular pActivity 5.89)
CHEMBL470226: MAOA (cellular pActivity 5.03); MAOB (cellular pActivity 8.85)
CPTH2: MAOA (cellular pActivity 5.14); MAOB (cellular pActivity 6.58)
PD181102: MAOA (cellular pActivity 5.3); MAOB (biochemical pActivity 7.22; cellular pActivity 7.37)
PMID25399762-Compound-Table1-C6: MAOA (cellular pActivity 5.52); MAOB (cellular pActivity 7.43)
ANTHRONE: MAOA (cellular pActivity 5.72)
PSB-1410: MAOA (cellular pActivity 5.89); MAOB (cellular pActivity 9.64)
PD218913: MAOA (cellular pActivity 6.26); MAOB (cellular pActivity 7.74)
PD083606: MAOA (cellular pActivity 7.36)
PD139856: MAOA (covalent); MAOB (covalent)
PD139859: MAOA (covalent); MAOB (covalent)
PD139865: MAOA (covalent); MAOB (covalent)
PD168859: MAOA (covalent); MAOB (covalent)
PD139861: MAOA (covalent; biochemical pActivity 4.06; cellular pActivity 4.07); MAOB (covalent)
PD139864: MAOA (covalent; biochemical pActivity 4.36; cellular pActivity 4.38); MAOB (covalent)
PD139862: MAOA (covalent; biochemical pActivity 4.42; cellular pActivity 4.42); MAOB (covalent)
PD139858: MAOA (covalent; biochemical pActivity 4.56; cellular pActivity 4.56); MAOB (covalent)
PD168863: MAOA (covalent; biochemical pActivity 5.15); MAOB (covalent)
PD139857: MAOA (covalent; biochemical pActivity 5.21; cellular pActivity 5.21); MAOB (covalent; biochemical pActivity 4.17; cellular pActivity 4.17)
PD168861: MAOA (covalent; biochemical pActivity 5.22); MAOB (covalent)
PD137254: MAOA (covalent; biochemical pActivity 5.23); MAOB (biochemical pActivity 4.75)
PD137253: MAOA (covalent; biochemical pActivity 5.27); MAOB (biochemical pActivity 4.63)
PD168867: MAOA (covalent; biochemical pActivity 5.3; cellular pActivity 5.3); MAOB (covalent; biochemical pActivity 5.05; cellular pActivity 5.05)
PD137255: MAOA (covalent; biochemical pActivity 5.52); MAOB (biochemical pActivity 5.37)
PD139863: MAOA (covalent; biochemical pActivity 5.66; cellular pActivity 5.36); MAOB (covalent; biochemical pActivity 4.18; cellular pActivity 4.18)
PD168865: MAOA (covalent; biochemical pActivity 5.7); MAOB (covalent; biochemical pActivity 4.51)
(R)-3-Prop-2-ynylamino-indan-5-ol: MAOA (covalent; biochemical pActivity 6.12); MAOB (covalent; biochemical pActivity 5.74)
(R)-N-methyl-N-2-propynyl-1-indanamine: MAOA (covalent; biochemical pActivity 6.91); MAOB (inhibitor; covalent; biochemical pActivity 7.11)
DECYL(DIMETHYL)PHOSPHINE OXIDE: MAOA (inhibitor)
Indantadol: MAOA (inhibitor); MAOB (inhibitor)
toloxatone: MAOA (inhibitor, antagonist; biochemical pActivity 5.72; cellular pActivity 5.75; drug target); MAOB (inhibitor; biochemical pActivity 4.82)
BROFAROMINE: MAOA (inhibitor; biochemical pActivity 6.75); MAOB (biochemical pActivity 4.63)
BEFLOXATONE: MAOA (inhibitor; biochemical pActivity 8.6); MAOB (biochemical pActivity 6.66)
MEBANAZINE: MAOA (inhibitor; drug target); MAOB (inhibitor; drug target)
(R)-1-Phenylethylamine: MAOB (biochemical pActivity 4.0)
